AtoC iModulon
Escherichia coli K-12 MG1655, iModulonDB, dataset precise815

Regulator: RpoN and AtoC
Category: Fatty Acid Metabolism
Overlap with the known regulon: precision 100%, recall 100%
Method: independent component analysis of an RNA expression compendium
Expression variance explained: 0.04%

Member genes:
- atoD (b2221): acetyl-CoA:acetoacetyl-CoA transferase subunit alpha [Lipid transport and metabolism]
- atoA (b2222): acetyl-CoA:acetoacetyl-CoA transferase subunit beta [Lipid transport and metabolism]
- atoE (b2223): short chain fatty acid transporter [Lipid transport and metabolism]
- atoB (b2224): acetyl-CoA acetyltransferase [Lipid transport and metabolism]
